ZNF300 (zinc finger protein 300)
Homo sapiens, ChEA3 tissue library, hematopoietic

Content: genes co-expressed with the factor in samples of this tissue

Co-expressed genes (300):
IGHVIII-44, RP1-69E11.3, IGHVIII-38-1, PLEKHA8, TXLNB, NRTN, PABPN1L, OR4K16P, AC037459.4, IGHD3-3, RP11-31H5.1, SETP12, STX8P1, MYL6P1, ZKSCAN7P1, RPL21P43, PER3, RP11-1084J3.3, CTD-2553L13.7, RP11-290P14.2, RP11-76H14.5, PPIAP19, COL4A4, CTD-2525I3.8, RP11-45H22.1,
ARL6, RP11-557B9.1, DNAJC30, GPR62, NIFKP3, RPS26P54, ATP5MGP7, AL008723.1, TNFSF18, VPS41, CTA-253N17.1, AMYP1, ZMYND19P1, WIF1, FTH1P3, RP11-611L7.2, FCF1P7, LARP4P, RFPL1, CTC-398G3.2, RP11-443F16.1, RP11-640N20.5, RP11-413E1.2, RP11-244H3.4, PLPP6,
MYRIP, FRMD8P1, AC125238.3, AC011742.3, MTAPP1, CCDC117, RP11-613C6.4, DAP3P1, LMNTD2, ANGPTL7, CRHR1, LKAAEAR1, OR7E28P, RP11-11M20.2, RP11-386M24.4, SYTL4, NAP1L2, RP11-507K12.1, CTD-2244C20.1, TRAF5, POLR1C, HARS2, ATP6V1B1, PPIAP25, DENND4C,
EED, RPS6P25, GALNT7, UACA, NRL, ABCF2, MREG, ULK4, OR7E36P, ATXN7L1, ABCC5, ZNF587B, RP11-644F5.10, CTA-276O3.4, RP4-756H11.5, AC140076.1, MICE, AC006014.7, RP1-102E24.9, RP11-1415C14.4, EXOC2, XXBAC-BPG181B23.6, NF1P12, PHLDA3, RBP5,
STMN4, GALNT14, RNF103, AC009961.5, AC007618.3, ZNHIT6, GS1-124K5.12, PLSCR4, NIFKP8, CTD-2062A1.2, UTS2, TRBV12-3, NPM1P2, AP000295.9, CTR9, SF3B1, WDCP, POU3F2, RP5-882O7.4, RAD50, SCG3, GPC6, RP11-481H12.1, GOT2, OR1N2,
MAMDC4, OR1J4, HERC5, PDRG1, NPM1P37, CRELD1, KLRA1P, WASHC2FP, CCDC134, EMG1, DCTD, IFI44, TASL, TRIO, RP11-798K23.5, RAD17P2, RP11-403N16.5, SDHA, RP11-356O24.1, HNRNPA1P20, AAAS, CYP2A7, RP11-673D15.7, AC016292.3, PHTF2,
ARL14EPL, CLOCK, CTC-281F24.2, AL138706.1, ERCC4, DOP1A, REXO1L12P, RTN3P1, PEX12, NQO2, ADGRG6, SIGLEC10, DDR1, CEACAMP5, AC027612.6, CTD-2248H3.1, P2RY14, AC074141.3, HLF, SUMO2P6, EPG5, ATP5PBP2, RP11-699A7.1, RP11-536C10.1, S100A7A,
MOCS2, ODF2L, CH17-270A2.2, RPP25L, RP11-433P17.1, OR2AG2, CDC23, GUCY1A1, RP13-88F20.1, PCLO, POLR2C, SMG1P5, CTC-448F2.3, NPPA, RPL5P24, KIAA0408, CTD-2290C23.1, RP11-157L10.1, MUM1, GOT2P3, MRPL30, RNF150, TFB1M, COBL, CUTC,
IGF1R, RP11-449H3.1, ANKIB1, CHMP1B, MRPS14, YTHDC2, ST13P10, HYI, HSD17B8, CCDC77, PAG1, RP11-553L6.3, CEP120, AUH, SPDYE10, HNRNPA1P11, GTF3AP2, ETNK2, PIGV, GOLGA8R, FAT4, MAPRE1P1, SPATA24, IFT70A, RP11-903H12.5,
AC073465.3, CTD-2290P7.1, INSIG2, ZPBP, TMEM79, RP11-343B5.1, VIP, RPL23AP18, RPL12P17, TYW1, RP11-440K22.1, OPN1SW, RP11-203I2.2, AC083873.4, FAM241B, RPL7P29, CYP2AB1P, FSD1L, RAPGEF2, LDHBP2, OR7E38P, TRBJ2-2P, RPS16P8, RP11-498M14.1, UNGP3,
RPS26P43, ARL4C, LEKR1, LZTR1, CAD, RP11-83M16.3, RP3-347M6.1, TAF7L, PPIAP20, RP13-488H8.1, ELAPOR2, PCGF1, RPL8P2, PCDH15, RP11-509M23.1, RP11-214N16.2, AC008280.3, PCDHB3, RP11-1109M24.7, EBF1, ELL3, LINC02210, RPL7L1P3, AC020983.5, CYCSP35,
RP11-325E14.5, CSRNP3, SMAD7, COPS6, WASHC2A, FAM86EP, PAICSP1, NPM1P29, AC019050.1, F2, KBTBD4, CHRM2, DAOA, RPSAP26, HNRNPA1P76, C14orf132, ZNF780B, OGN, PHKA1P1, KRT18P62, RP11-255B23.1, IL4, SNUPN, RAB7B, CLK4
